Epilepsy female restricted with mental retardation
Homo sapiens, Enrichr library Rare Diseases GeneRIF Gene Lists

Set type: genes associated with a disease
Resource: https://www.ncbi.nlm.nih.gov/gene/about-generif

Genes (10):
- SCN1A (sodium voltage-gated channel alpha subunit 1)
- ZEB2 (zinc finger E-box binding homeobox 2)
- SCN1B (sodium voltage-gated channel beta subunit 1)
- PCDH19 (protocadherin 19)
- GPR148 (G protein-coupled receptor 148)
- SMC1A (structural maintenance of chromosomes 1A)
- ARHGEF4 (Rho guanine nucleotide exchange factor 4)
- TBC1D24 (TBC1 domain family member 24)
- PIGA (phosphatidylinositol glycan anchor biosynthesis class A)
- GABRG2 (gamma-aminobutyric acid type A receptor subunit gamma2)
